Disease: Combined immunodeficiency due to RELB deficiency
Species: Homo sapiens
Database: Orphanet rare diseases and associated genes
Identifier: ORPHA:688594
Parent terms: is a Combined immunodeficiency with normal Ig and poor specific antibody response; is a Immunodeficiency syndrome with autoimmunity

Associated genes (1):
- RELB (RELB proto-oncogene, NF-kB subunit): disease-causing germline mutation(s) (loss of function), PMID:39231201
